Organism: Mus musculus
Source: Mouse Genome Informatics, Mammalian Phenotype annotations of single-gene genotypes

Genes whose perturbation gives this phenotype (1):
- ocd (osteochondrodystrophy): ocd/ocd PMID:2013688

Phenotype: supination
rotation of the pedal or prehensile extremity so the forefoot (hand) faces anteriorly to the anatomic position; rotation of the hindfoot (foot) such that the plantar surface turns upward
Identifier: MP:0008909
Parent terms: is a abnormal autopod rotation
